GO term: branchiomeric skeletal muscle development
Species: Xenopus tropicalis
Database: Gene Ontology annotations
Description: The process whose specific outcome is the progression of the branchiomeric skeletal muscle over time, from its formation to the mature structure. The branchiomeric muscle is derived from cranial mesoderm and controls facial expression, pharyngeal and laryngeal function, operating the jaw. The muscle begins its development with the differentiation of the muscle cells and ends with the mature muscle. Branchiomeric muscles of mammals correspond to the gill musculature of fish.
Identifier: GO:0014707
Parent terms: is a muscle organ development; is a skeletal muscle tissue development
Aspect: biological process
Evidence codes: ISS sequence or structural similarity

Genes annotated directly (1):
- tcf21 (transcription factor 21): acts upstream of or within, ISS
